Organism: Canis lupus familiaris
Source: Gene Ontology annotations
Aspect: biological process
Evidence codes: IBA biological aspect of ancestor; IEA electronic annotation

Genes annotated directly (2):
- CAMSAP3 (calmodulin regulated spectrin associated protein family member 3): involved in, IEA
- PLEKHA7 (pleckstrin homology domain containing A7): involved in, IBA; IEA

GO term: zonula adherens maintenance
Maintaining the zonula adherens junction, the cell-cell adherens junction formed near the apex of epithelial cells.
Identifier: GO:0045218
Parent terms: is a adherens junction maintenance
